Organism: Mus musculus
Source: Enrichr library MGI Mammalian Phenotype 2017
Set type: genes associated with a phenotype

Genes (16):
Tbk1, Tlr4, Arhgef2, Irf1, Ticam1, Peli1, Cd200r1, Dhx58, Tradd, Cc2d1a, Map3k8, Mex3c, Irak4, Ifnar1, Irf7, Ifnar2

Gene list: MP:0008565 decreased interferon-beta secretion
